Gene list: DNA alkylation repair
Species: Homo sapiens
Database: Harmonizome dataset GO Biological Process Annotations 2025
Link: http://amigo.geneontology.org/amigo/term/GO:0006307
Set type: biological process
Association: gene-biological process associations from curated gene annotations
Measurement: association by literature curation

Genes (10):
ALKBH2 ALKBH3 ASCC1 ASCC2 ASCC3 FTO MPG OTUD4 USP7 USP9X
